Gene set: H3K36me3 Brain Cingulate Gyrus
Species: Homo sapiens
Database: Enrichr library Epigenomics Roadmap HM ChIP-seq
Set type: genes marked by a histone modification in a cell type, from ChIP-seq
Resource: http://www.roadmapepigenomics.org/

Genes (163):
MIR127, POLR2C, AUP1, SF3B4, PRB4, GPAA1, ALKBH1, GAL3ST1, WDR55, TMTC3, KCNK7, CD27, MIR26B, JMJD7-PLA2G4B, ANKMY1, ZNF446, PNLDC1, MIR302C, PAQR7, CD81, MIR432, MIR711, PCDHGA11, SLC50A1, SNORD34,
GNB3, NPB, MIR195, PCDHGA6, FOXG1, LRFN1, MIRLET7D, MIR9-2, RPL27A, RRP8, JMJD8, PRB2, OR10AD1, MCEE, TAS2R4, CATSPER3, SOX10, GMPPB, CHST6, GPR146, CEP290, DLGAP3, CNOT2, TSSK4, MTA2,
IGFL4, MIR323A, PLA2G4B, NCOA1, MIR136, MIR186, ABCF3, PCDHB11, IGFL3, ATG9A, PRH1, MVP, MPHOSPH10, LRRC37B, LRRC37A, VEZF1, CDC26, DNHD1, MIR758, PSPC1, PIK3C2B, CYB5R5, MIR107, SUPT7L, POLN,
TMEM150A, RPS15A, ILK, MIR590, IGFL2, JTB, B9D2, MIR761, POMGNT1, PTPN6, PTPRA, DENND2A, MIR302A, PRH2, PHLPP2, LRWD1, IKBKG, SIPA1L2, PPOX, MSMP, EDC4, MIR30C1, ZNF609, OMP, MIR329-2,
CHST5, UTP14A, PRB1, SNORA64, LRRC37A2, SRPK3, MIR144, MIR302D, ALKBH4, LAT, SERPINE3, TIMM8B, SNORD33, MIR487B, HACL1, ZNHIT2, BTD, SIRT7, MIR421, ITGAE, MIR877, MIR302B, MRPL37, TMEM147, AGER,
PRB3, MIR329-1, CCNL2, ORMDL2, CAPN10, SNORD32A, MIR1197, ANKZF1, CNTRL, MIR671, NPRL2, SLIRP, MIR3064, MIR331, UTP14C, SP2, PLAC8L1, SLC45A2, LRRC37A3, MDP1, MIR374B, DYRK1B, SARNP, RNF40, CYB561D2,
RPS9, EPB41L1, GNG3, RAD54L2, PRPF4, MIR367, ZMAT2, MGAT5, MIR124-2, MIR381, PCDHB12, SDHD, SLC4A1AP
